female reproductive system epithelium
Mus musculus, Alliance of Genome Resources curated wild-type expression

Identifier: EMAPA:35962
Parent terms: is a reproductive system epithelium; part of female reproductive system
Child terms with annotated genes: surface epithelium of ovary (41); coelomic epithelium of female mesonephros (18); epithelium of nephric duct of female (5); epithelium of rest of paramesonephric duct of female (21); genital tubercle skin of female (2); epithelium of paramesonephric duct of female, mesonephric portion (1); labial swelling skin (16); epithelium of phallic urethra of female (79); skin of distal genital tubercle of female (12); skin of female preputial swelling (27); epithelium of vagina (87); skin of proximal genital tubercle of female (12); epithelium of paramesonephric duct of female (22); uterus epithelium (102)
Aspect: anatomical structure
Further genes annotated only to more specific terms: 310

Genes expressed here (2):
- Ror2 (receptor tyrosine kinase-like orphan receptor 2): (TS28, immunohistochemistry) PMID:24753105
- Ccn2 (cellular communication network factor 2): (TS24, immunohistochemistry) PMID:18481203
